CACNA1D (Homo sapiens): relations recorded in MSigDB transcription factor motif sets

CACNA1D has its expression controlled by BPTF; EGR1; EGR2; EGR3; ETS1; ETS2; FOXJ1; FOXQ1; GABPA; GABPB2; HSF1; HSF2; MECOM; MYC; MYCN; NF1; PAX4; POU1F1; POU2F1; RFX1; SP1; SPI1; SREBF1; STAT5A; TCF3.
CACNA1D has its expression controlled by TEF; ZEB1.